# Downturned corners of mouth

Organism: Homo sapiens
Source: DisGeNET, all sources
Class: Anatomical Abnormality

Score 0.1 to 0.3 (122):
CDC42, CDH11, CHRNG, CREBBP, CTBP1, DVL1, DVL3, EEF1A2, EIF2S3, ERF, EXT2, GPC4, FZD2, GCK, GK, HNRNPK, HOXB1, IGF2, INS, PDX1, SNHG14, KCNH1, KCNJ11, LETM1, MECP2,
MEF2C, KMT2A, NDN, NF1, NOTCH2, ROR2, PIGA, PIK3R1, PLAGL1, MASP1, RAD21, SC5D, SNRPN, SON, STAT3, ABCC8, TCF20, UBE2A, WHCR, NSD2, NELFA, WNT5A, MKRN3, BRPF1, KAT6A,
HMGA2, SMC1A, DCHS1, HERC2, PLOD3, SMC3, TRIP12, PIGL, HDAC4, ZEB2, MAFB, MKRN3-AS1, COLEC10, WDR4, CPLX1, SRCAP, POLR3A, RAB18, KDM1A, POGZ, PACS2, BICD2, SATB2, LEMD3, NPAP1,
NIPBL, ZBTB20, AFF4, PGAP2, PCLO, RLIM, PHF21A, WAC, ACTL6B, PIGT, FGFRL1, MAGEL2, SETD5, PIGV, PACS1, MBD5, HDAC8, ALG1, KIF15, CCDC47, HYMAI, TBC1D24, HACE1, ZSWIM6, ALX4,
LMBR1, NXN, COLEC11, FAT4, EHMT1, FBXO11, TRAPPC9, PIGO, PIGY, HS6ST2, PGAP3, TWIST2, PWAR1, STAC3, EBF3, H19, PIGW, SNORD115-1, ZFP57, PWRN1, SNORD116-1, RNU4ATAC

UMLS: C1866195
